structural constituent of cytoskeleton (GO:0005200)
Mus musculus, miEAA, GO Annotations indirect mature

microRNAs (73):
- mmu-miR-335-3p
- mmu-miR-129-5p
- mmu-miR-136-5p
- mmu-miR-875-3p
- mmu-miR-466q
- mmu-miR-10b-5p
- mmu-miR-5101
- mmu-miR-1195
- mmu-miR-124-3p
- mmu-miR-181a-5p
- mmu-miR-10a-5p
- mmu-miR-883a-5p
- mmu-miR-669f-3p
- mmu-miR-466k
- mmu-miR-466m-3p
- mmu-miR-17-5p
- mmu-miR-9-5p
- mmu-miR-883a-3p
- mmu-miR-363-5p
- mmu-miR-3077-3p
- mmu-miR-466l-5p
- mmu-miR-223-3p
- mmu-miR-1197-3p
- mmu-miR-541-5p
- mmu-miR-665-3p
- mmu-miR-466d-5p
- mmu-miR-425-5p
- mmu-miR-23a-3p
- mmu-miR-509-5p
- mmu-let-7b-5p
- mmu-miR-26a-5p
- mmu-miR-667-3p
- mmu-miR-301b-3p
- mmu-miR-22-3p
- mmu-miR-15a-5p
- mmu-miR-5107-5p
- mmu-miR-709
- mmu-miR-677-5p
- mmu-miR-876-5p
- mmu-miR-673-3p
- mmu-miR-290a-5p
- mmu-miR-24-3p
- mmu-miR-3089-5p
- mmu-miR-686
- mmu-miR-324-3p
- mmu-miR-3572-3p
- mmu-miR-759
- mmu-miR-31-5p
- mmu-miR-340-5p
- mmu-miR-292a-5p
- mmu-miR-706
- mmu-miR-23b-3p
- mmu-miR-190a-5p
- mmu-miR-1199-5p
- mmu-miR-362-5p
- mmu-miR-1954
- mmu-miR-758-3p
- mmu-miR-466o-3p
- mmu-miR-383-5p
- mmu-miR-30e-5p
- mmu-miR-590-3p
- mmu-miR-501-5p
- mmu-miR-466i-5p
- mmu-miR-19b-3p
- mmu-miR-29a-3p
- mmu-miR-297a-5p
- mmu-miR-34b-5p
- mmu-miR-298-5p
- mmu-miR-883b-3p
- mmu-miR-149-5p
- mmu-miR-666-3p
- mmu-miR-3082-5p
- mmu-miR-144-3p
